Organism: Homo sapiens
Source: miEAA, NPInter precursor

microRNAs (3):
- hsa-mir-191
- hsa-mir-107
- hsa-mir-6838

microRNA set: ARL8B
